protein quality control for misfolded or incompletely synthesized proteins
Homo sapiens, miEAA, miRPathDB GO Biological process mature

microRNAs (2):
hsa-miR-21-5p, hsa-miR-22-3p
